Set: Brooke-Spiegler Syndrome
Species: Homo sapiens
Database: Harmonizome dataset DisGeNET Gene-Disease Associations
Description: OMIM mapping confirmed by DO. [SN]. (Human Disease Ontology, DOID_0050693)
Link: https://www.disgenet.org/browser/0/1/0/C1857941
Set type: disease
Association: gene-disease associations curated from genetic association studies
Measurement: genetic association by data aggregation from genome-wide association and other genetic association studies

Genes (45):
ADIPOQ AHSA1 AIMP2 BCL2 C3 CASP1 CDK7 CRK CYLD DKK3 DPP4 EGF EHMT1 FGFR2 GCG GFM1 GH1 GLP1R GP1BA GP1BB GP9 GRAP2 IGF1 IGFBP4 IL1B
LBP MAPK1 MAPK14 NLRP3 NOD2 ODC1 PNPLA6 POLDIP2 RNF19A RPS19 RYR1 SLC15A1 SLC26A3 SPINK4 TAPBP TP53 VWF WNT5A XYLT1 ZGLP1
